Set: Hyperparathyroidism-jaw tumor syndrome
Species: Homo sapiens
Database: Enrichr library Rare Diseases GeneRIF ARCHS4 Predictions
Set type: genes associated with a disease
Resource: https://www.ncbi.nlm.nih.gov/gene/about-generif

Genes (200):
PDE4DIP, COX7A1, MB, PRKACA, PPP3CB, PEBP4, CYP26B1, MYOM1, ENO3, SYPL2, SYNPO, KIF1C, KCNJ12, SH3BGR, FXYD1, VGLL2, MYO18A, GYS1, HSPB7, SCN4A, GPD1L, SGCA, CACNG1, MYH1, APOBEC2,
ACTA1, CACNA1S, FBP2, CLCN1, HHATL, BIN1, TNNC2, ALKBH5, LDB3, LRRC39, OPTN, OGDH, FHL3, UNC45B, COX6A2, LRRC14B, CAVIN4, PTH, LRRC20, PROB1, HRC, FITM1, ACHE, ANKRD23, TMEM52,
DCAF6, TRIM63, SVIL, AGL, PYGM, STYXL2, HJV, SLC25A12, PPP1R3A, YBX3, MYOM2, SMTNL2, MACROD1, CACNB1, RETREG1, PKIA, RBM24, JPH2, LMOD2, SMTNL1, PFKM, MYL11, MYF6, NT5C1A, KLHL31,
MYOM3, CORO6, ASB10, MYL1, TMOD4, TRIM54, MYBPC1, CLIC5, EEF1A2, OBSCN, ATP2A2, MYL3, RP11-766F14.2, SMCO1, SYNM, NRAP, TRDN, MFN2, MYH2, MYL2, SRL, SYNPO2L, SLC41A1, RPL3L, DES,
MYOT, MYPN, TNNC1, RTN2, KLHL38, CKMT2, CKM, ART1, ANKRD2, NDRG4, PPP1R3C, SGCG, CMYA5, TPM2, ZBED10P, KLHL40, XIRP2, STAC3, DUSP13B, CALML6, TCAP, MYADML2, RPL7P3, PTP4A3, CASQ1,
PPDPFL, ZBTB47, DYNLL2, CA3, ADSS1, HSPB8, KLHL41, PPP1R1A, USP13, SLC25A4, CACNA2D1, SMYD1, PHKA1, ATP2A1, SHISA4, DUSP29, ACO2, MYOZ3, DUSP26, TMEM38A, SLN, SNTA1, SPEG, CAP2, NFE2L1,
NEB, JPH1, ADPRHL1, TNNI2, TXLNB, DYRK1B, FYCO1, PGM1, ASB2, TMOD1, CSRP3, CH17-472G23.4, UCP3, MAP4, ABRA, TNNT1, PDLIM3, UBR3, ABLIM2, C10orf71, MYLK2, ALPK3, KIF1B, HSPB6, SEMA6C,
PGAM2, GAMT, AMPD1, MYOZ1, MYBPC2, FHL1, SMPX, CAND2, ART3, FAM168A, PRKAG3, FBXO40, PAX1, PERM1, YIPF7, MYO18B, TCEA3, PACSIN3, PLPP7, TNNT3, ASB11, RYR1, COQ8A, MYH7, DHRS7C
